regulation of atrial cardiac muscle cell membrane repolarization
Gallus gallus, Gene Ontology annotations

Any process that modulates the establishment or extent of a membrane potential in the polarizing direction towards the resting potential in an atrial cardiomyocyte.

Identifier: GO:0060372
Synonyms: regulation of atrial cardiac muscle cell repolarization; regulation of atrial cardiomyocyte membrane repolarization
Parent terms: is a regulation of cardiac muscle cell membrane repolarization
Regulates: regulates atrial cardiac muscle cell membrane repolarization
Aspect: biological process
Evidence codes: IEA electronic annotation

Genes annotated directly (3):
- KCNQ1 (potassium voltage-gated channel subfamily Q member 1): involved in, IEA
- CACNA1D (calcium voltage-gated channel subunit alpha1 D): involved in, IEA
- KCNE5 (potassium voltage-gated channel subfamily E regulatory subunit 5): involved in, IEA
